GO term: circadian sleep/wake cycle
Species: Gallus gallus
Database: Gene Ontology annotations
Description: The cycle from wakefulness through an orderly succession of sleep states and stages that occurs on an approximately 24 hour rhythm.
Identifier: GO:0042745
Parent terms: is a circadian behavior
Child terms with annotated genes: circadian sleep/wake cycle process (2)
Aspect: biological process
Evidence codes: IEA electronic annotation

Genes annotated directly (1):
- BLOC1S6 (biogenesis of lysosomal organelles complex 1 subunit 6): involved in, IEA

Further genes annotated to more specific terms (2):
- HCRTR2 (hypocretin receptor 2)
- PLN (phospholamban)
